Organism: Schizosaccharomyces pombe
Source: Gene Ontology annotations
Aspect: biological process
Evidence codes: IEA electronic annotation

Genes annotated directly (1):
- ecm31 (3-methyl-2-oxobutanoatehydroxymethyltransferase): involved in, IEA

Further genes annotated to more specific terms (29):
abz1, acb1, acl1, acl2, bio2, cem1, cut6, elo1, elo2, etr1, fas1, fas2, htd2, ifa38, lip2, lip5, lsd90, mct1, oar2, ole1, pan5, pan6, phs1, ppt2, SPOM_SPAC4H3.09,
srm1, the13, the4, tsc13

GO term: monocarboxylic acid biosynthetic process
The chemical reactions and pathways resulting in the formation of monocarboxylic acids, any organic acid containing one carboxyl (-COOH) group.
Identifier: GO:0072330
Synonyms: monocarboxylic acid anabolism; monocarboxylic acid biosynthesis; monocarboxylic acid formation; monocarboxylic acid synthesis
Parent terms: is a monocarboxylic acid metabolic process; is a carboxylic acid biosynthetic process
Child terms with annotated genes: fatty acid biosynthetic process (24); 4-aminobenzoate biosynthetic process (1); biotin biosynthetic process (1); pantothenate biosynthetic process (4)
